detection of mechanical stimulus involved in sensory perception of pain
Danio rerio, Gene Ontology annotations

The series of events involved in the perception of pain in which a mechanical stimulus is received and converted into a molecular signal.

Identifier: GO:0050966
Synonyms: perception of pain, detection of mechanical stimulus; perception of pain, sensory detection of mechanical stimulus; perception of pain, sensory transduction of mechanical stimulus; sensory detection of mechanical stimulus during perception of pain; sensory transduction of mechanical stimulus during perception of pain
Parent terms: is a detection of mechanical stimulus involved in sensory perception; part of sensory perception of pain
Aspect: biological process
Evidence codes: ISS sequence or structural similarity

Genes annotated directly (1):
- tmem120aa (transmembrane protein 120Aa): involved in, ISS
